Gene list: Cornelia de Lange syndrome
Species: Homo sapiens
Database: Enrichr library Rare Diseases AutoRIF ARCHS4 Predictions
Set type: genes associated with a disease
Resource: https://amp.pharm.mssm.edu/geneshot/

Genes (200):
ABL1, ACACA, ACIN1, ACTN4, ADIPOR2, AFF4, AKT1, ANKRD17, ANKRD52, AP3D1, ARFGEF2, ARHGAP35, ARHGEF11, ARHGEF12, ASXL1, ATN1, ATP2A2, ATRN, ATXN2L, BAG6, BAZ1B, BCAR1, BLTP2, BRD2, BRPF3,
CAD, CANX, CARM1, CDC42BPB, CDK5RAP2, CENPB, CHD4, CHERP, CIC, CKAP5, CLTC, CLUH, CNOT1, CNOT12, CNOT3, CTNNA1, CTNND1, DAG1, DDB1, DDX42, DHX37, DIDO1, DVL3, DYNC1H1, ECPAS,
EEF2, EIF3A, EIF3B, EIF4G1, EP400, ERF, FAM168B, FBXL19, FUBP3, GANAB, GATAD2A, GBF1, GCN1, GPR107, GTF2I, GTF3C1, HCFC1, HDGF, HDLBP, HECTD4, HERC2, HIRA, HMGXB3, HNRNPL, HNRNPU,
HNRNPUL1, HTT, HUWE1, HYOU1, ILF3, INCENP, INPPL1, INTS1, IPO7, KDM3B, KDM5C, KHSRP, KIF1C, KIFC1, KPNB1, LARP1, LMNB1, LMNB2, LONP1, LRP5, LRRC59, MAST2, MCM3AP, MED13, MEGF8,
MKI67, MPRIP, MTCL2, MTOR, MYO1C, NACC1, NCAPD3, NCOR2, NDST1, NFE2L1, NOMO1, NOP9, NPLOC4, NSD1, NSD2, NUMA1, NUP153, NUP205, NUP98, OSBP, PANK3, PCNX3, PHRF1, PIEZO1, PIP5K1A,
PKD1P1, PLXNB2, POLE, POLR2A, POM121, PRKDC, PRPF19, PRPF8, PRR12, PRRC2A, PRRC2B, PTBP1, PTPN11, PTPN23, RAD23B, RAI1, RALGAPB, RANGAP1, RNF169, RNF40, RP11-958N24.1, RPTOR, SBF1, SCAF1, SCRIB,
SEC16A, SEC61A1, SENP3, SETD1A, SFPQ, SLC12A4, SLC39A7, SLC4A2, SLC7A1, SMG5, SNRNP200, SPTAN1, SPTBN1, SRCAP, SREBF2, SRRM2, SSRP1, STRN, STRN4, SUPT6H, SYMPK, TAF15, TAOK2, TASOR2, TBC1D9B,
TCF20, TEAD1, TMEM63B, TNPO2, TNRC18, TRIM28, TRIO, TRIP12, TRRAP, U2AF2, UBE3C, UBR4, UBTF, UGGT1, UPF1, URB1, USP24, WNK1, YLPM1, ZC3H7B, ZCCHC14, ZDHHC5, ZFP91, ZNF664, ZSWIM8
